Organism: Rattus norvegicus
Source: Rat Genome Database disease ontology annotations
Evidence codes: ISO sequence orthology

Genes annotated directly (1):
- Tmem63c (transmembrane protein 63c): ISO from OMIM; ISO from ClinVar PMID:25741868

Disease: hereditary spastic paraplegia 87
A hereditary spastic paraplegia characterized by infantile or early childhood onset of lower limb spasticity that has material basis in homozygous or compound heterozygous mutation in the TMEM63C gene on chromosome 14q24.3.
Identifier: DOID:0070456
Synonyms: autosomal recessive spastic paraplegia 87; SPG87
Parent terms: is a autosomal recessive disease; is a hereditary spastic paraplegia
